Organism: Mus musculus
Source: miEAA, miRPathDB GO Biological process mature

microRNAs (1):
- mmu-miR-2861

microRNA set: regulation of cardiac muscle contraction
